Organism: Homo sapiens
Source: Enrichr library HuBMAP ASCT plus B augmented w RNAseq Coexpression
Set type: marker genes of a cell type
Resource: https://hubmapconsortium.github.io/ccf-asct-reporter/

Genes (103):
ADGRE3, ADGRG3, AHSP, AIF1, ALAS2, APOBR, BIN2, BTK, C11orf21, CCR2, CD244, CD300A, CD300LB, CD300LF, CD33, CEACAM3, CEACAM4, CEBPE, CFP, CLC, CLEC10A, CLEC12A, CLEC12B, CLEC9A, CPA3,
CR1, CSF2RB, CSF3R, CST7, CTSG, CXCR1, CXCR2, DEFA1, DEFA3, DEFA4, DOK2, DPEP2, FCER1A, FCER1G, FCGR2A, FCGR3A, FCGR3B, FCN1, FGL2, FPR1, FPR2, GAPT, GATA1, GATA2, GP9,
HBB, HCK, HDC, HK3, HPGDS, IL18RAP, IL5RA, JAML, LCP2, LGALS12, LILRA1, LILRA2, LILRB2, LRRC25, LST1, LYL1, LYZ, MCEMP1, MNDA, MPEG1, MPO, MS4A2, MS4A3, MS4A6A, MYO1F,
NCF4, NFAM1, NFE2, NKG7, P2RX1, P2RY13, PADI4, PPBP, PRAM1, PROK2, RAB44, RASGRP4, RGS18, RNASE2, RNASE3, RNASE6, S100A12, SELP, SIGLEC17P, SIGLEC5, SIGLEC7, SIGLEC9, SIRPB2, SPI1, TAL1,
TLR8, TRGC2, TYROBP

Set: Eosinophil (id:185)
